TG(20:3n6/24:0/18:4(6Z,9Z,12Z,15Z))
Homo sapiens, Harmonizome dataset HMDB Metabolites of Enzymes

Link: http://www.hmdb.ca/metabolites/HMDB53731
Set type: metabolite
Association: protein-metabolite associations by manual literature curation
Measurement: association by literature curation

Genes (34):
APOA1, APOA4, APOA5, APOB, APOC3, APOE, CD36, CEL, CES1, CETP, CPT1A, CPT1B, CPT2, DGAT1, DGAT2, LIPA, LIPC, LIPE, LIPF, LIPG, LPL, MGLL, MOGAT1, MOGAT2, MOGAT3,
MTTP, P4HB, PLB1, PNLIP, PNLIPRP1, PNLIPRP2, PNPLA3, PNPLA4, SLC27A1
